microRNA set: CTD-2147F2.1
Species: Homo sapiens
Database: miEAA, NPInter mature

microRNAs (4):
hsa-miR-200b-5p, hsa-miR-200c-3p, hsa-miR-429, hsa-miR-9-5p
